Organism: Homo sapiens
Source: DGIdb

Targets (21):
- AGTR2 (angiotensin II receptor type 2): NCI
- ATF2 (activating transcription factor 2): NCI
- BCL2 (BCL2 apoptosis regulator): NCI
- CDK2 (cyclin dependent kinase 2): NCI
- CFI (complement factor I): NCI
- CYSLTR1 (cysteinyl leukotriene receptor 1): NCI
- FLT3 (fms related receptor tyrosine kinase 3): NCI
- GDNF (glial cell derived neurotrophic factor): NCI
- IFI27 (interferon alpha inducible protein 27): NCI
- IGFBP5 (insulin like growth factor binding protein 5): NCI
- IHH (Indian hedgehog signaling molecule): NCI
- MGMT (O-6-methylguanine-DNA methyltransferase): NCI
- MIA (MIA SH3 domain containing): NCI
- MXI1 (MAX interactor 1, dimerization protein): NCI
- PIK3CB (phosphatidylinositol-4,5-bisphosphate 3-kinase catalytic subunit beta): NCI
- RNASEH2A (ribonuclease H2 subunit A): NCI
- SAMD3 (sterile alpha motif domain containing 3): NCI
- SCG5 (secretogranin V): NCI
- TAGLN (transgelin): NCI
- TG (thyroglobulin): NCI
- TSPYL2 (TSPY like 2): NCI

Compound: RECOMBINANT TRANSFORMING GROWTH FACTOR-BETA 1
